Organism: Homo sapiens
Source: Human Phenotype Ontology gene annotations

Genes with this phenotype in their diseases (2):
- SELENOI (selenoprotein I): Autosomal recessive complex spastic paraplegia due to Kennedy pathway dysfunction (ORPHA:506353, frequent)
- TIMP3 (TIMP metallopeptidase inhibitor 3): Sorsby fundus dystrophy (ORPHA:59181, frequent)

Phenotype: Hyporeflective spaces on macular OCT
Identifier: HP:0030625
Parent terms: is a Abnormal retinal morphology on macular OCT
